Gene set: limb-girdle muscle atrophy
Species: Homo sapiens
Database: Harmonizome dataset HPO Gene-Disease Associations
Description: Muscular atrophy affecting the muscles of the limb girdle. (Human Phenotype Ontology, HP_0003797)
Link: http://compbio.charite.de/hpoweb/showterm?id=HP:0003797
Set type: phenotype
Association: gene-phenotype associations by mapping disease genes to disease phenotypes
Measurement: association by data aggregation

Genes (11):
SGCA, SGCB, VCP, TRPV4, TPM3, LMNA, HNRNPDL, TRIM32, GNE, FKRP, DES
